Organism: Homo sapiens
Source: Harmonizome dataset TargetScan Predicted Nonconserved microRNA Targets
Set type: microRNA
Association: target gene-microRNA associations predicted using nonconserved miRNA seed sequences
Measurement: association by computational motif search

Genes (348):
SPATA31D3 IBA57 KLHL31 ZNF546 ZNF792 GEMIN2 METTL15 RASGRF2 ZNF543 ADPRH LYZL6 SLC6A15 DLD TRMT5 SPATA31D4 TMEM177 CXCL13 FIBP FAM169BP RNF168 NHERF4 SEC61A2 DIP2A MRAP MTFP1
IL31 LRTOMT RBCK1 CD5L HTATIP2 CCR5 ARHGEF39 TXNRD3 ASPH KLRC2 CD69 PAPOLB MS4A3 GARIN2 TMEM174 FPR3 FAM178B SCARB2 CYP11B2 FREM1 SAA2-SAA4 KBTBD13 P2RX7 SSX2 AMIGO2
LOC391003 PRAMEF19 PSMD9 MED20 CHRM5 ANKRD26 PHKA1 SAA4 SLC37A2 AP5Z1 BCL2L14 NBPF15 ANO3 PRELID2 NLRP1 SPAG8 WSCD2 FAM185A PNPLA1 ANKZF1 SARDH ZC3H13 FBXW8 CES3 NBPF14
SETD6 VAX1 HCAR2 ANKRD35 PGGHG NLRP2 TMEM50A HCAR3 PSMG3 LINC02872 GJC3 CTU1 LEPROT SNX32 ANKMY1 LILRA6 LILRA2 BCKDK PSMB9 KMO NOTCH2 AGTRAP FRMD1 RTP1 MMP2
CHRNA10 IL22RA1 RPL28 ZNF80 TACR1 MOB3A MRPL11 PFAS VPS37C ZNF75D MAGOHB CCR7 ANAPC15 SLA2 NLRC5 TTC19 NTF4 FUT7 SFXN2 STARD13 CD300LB TMEM63A FRMPD4 NBEAL2 ZNF780B
RAB3D PGC ERBB2 ACCSL TCTA TIPE3 ARMC7 MRPL15 DNAJC19 INTS15 CALCOCO2 NBPF11 BATF2 DCPH1 ARHGAP40 KRT85 AIRIM PPIL2 GPR65 P2RX6 CA12 DOK1 BLOC1S3 SELENON SIRT2
MAPKAPK2 RIN3 FGB COX7A2L VPS35L MCTP2 PNPT1 LIPH SLC26A9 POM121C SELENOV CKLF TRIM65 SLC22A13 NMRK2 ULBP1 POM121 ISX ELOB MTMR6 GPR39 NALF2 SLC46A2 EHD1 FOXL2NB
THAP3 TAPBP LIMA1 ROBO4 SCN4A SP5 DRD4 UBOX5 KIAA0753 EPHA2 ZNF530 SPATA33 LIG4 SCLY MS4A6A ACTR10 IGFBP3 KCNH4 HES2 PTGES2 MYL9 ABLIM3 TRIM9 IKBKG TMEM132E-DT
GJC2 DRC8 TTLL10 KCNH8 ZDHHC8 KCNJ13 C11orf21 MUC2 NUP210 AQP6 C3orf80 TNIP2 CYTH2 CASKIN2 CCDC88B SMC2 LAMTOR3 DDR1 NDUFA2 ACADS RCN3 KIF24 CDC20B PTPRB GTF3C3
NT5E PARVG BSG ZSCAN22 MAP3K13 HSPB2 VPS33A HSH2D FAM131C KCNA7 SLC28A2 MDC1 DCAF4L1 DUOX1 ARRB1 GORASP1 KLHDC7B SPRTN FBXO48 SLC1A5 RAB37 FIBIN CRCP CSF2RB HHAT
RFC5 CEP164 OR13A1 IL2RB LYRM9 PPCDC SYNDIG1L KNCN RP1 FMO2 PSG4 LINC02693 GPRASP3 DRP2 NOL12 C3orf62 TMEM8B METTL21A PARP11 CFAP92 ZNF559-ZNF177 TNFAIP2 PRR3 ODAPH UBA52
C8orf33 LRRC46 CYFIP2 SIT1 COX11 SGO1 LINC02908 H1-10 ABAT CARD8 PLIN4 BAIAP2L1 CST9 PSG8 MRPL30 ZNF70 MRPL10 NFATC1 PSG1 ALG10B GREB1 MALL PAGR1 NAIF1 POLR1A
ERMN ARPIN SLC39A8 GABRP IGHMBP2 ITPKB TP53 DNAH11 APOBEC4 CARS2 ACP3 KCTD15 EFNA2 ZNF592 CRYAA IFNG ZNF396 SORD LVRN B3GNT1 TDG SLC44A2 DCTPP1 NICN1 EPM2A
TMEM79 SLC28A1 MYEOV ZNF707 BRCC3 FBXL20 DQX1 THOC6 EPOP CSRNP1 PCDH15 APPL1 MYO15A MPZL1 LRRC37A3 MRPS7 SPACA9 HHIPL1 PDIA3 ARHGEF2 PPP3R2 ALDH4A1 CCDC126

Gene list: hsa-miR-125b
Link: http://www.targetscan.org/cgi-bin/targetscan/vert_70/targetscan.cgi?mirg=hsa-miR-125b
